Organism: Mus musculus
Source: miEAA, NPInter mature

microRNAs (8):
- mmu-miR-721
- mmu-miR-301a-3p
- mmu-miR-669f-3p
- mmu-miR-431-3p
- mmu-miR-301b-3p
- mmu-miR-130b-3p
- mmu-miR-466l-3p
- mmu-miR-130a-3p

microRNA set: Abi2
